Organism: Homo sapiens
Source: Enrichr library MAGMA Drugs and Diseases
Set type: genes mapped to variants associated with a trait
Resource: https://github.com/nybell/drugsets/tree/main/DATA/GENESETS

Genes (17):
- CYP2A6 (cytochrome P450 family 2 subfamily A member 6)
- CYP2B6 (cytochrome P450 family 2 subfamily B member 6)
- CYP2C18 (cytochrome P450 family 2 subfamily C member 18)
- CYP2C19 (cytochrome P450 family 2 subfamily C member 19)
- CYP2C8 (cytochrome P450 family 2 subfamily C member 8)
- CYP2C9 (cytochrome P450 family 2 subfamily C member 9)
- CYP3A4 (cytochrome P450 family 3 subfamily A member 4)
- CYP3A5 (cytochrome P450 family 3 subfamily A member 5)
- CYP3A7 (cytochrome P450 family 3 subfamily A member 7)
- DNMT1 (DNA methyltransferase 1)
- GSTP1 (glutathione S-transferase pi 1)
- HSPA4 (heat shock protein family A (Hsp70) member 4)
- IL6 (interleukin 6)
- MGMT (O-6-methylguanine-DNA methyltransferase)
- NR1I2 (nuclear receptor subfamily 1 group I member 2)
- PTGS1 (prostaglandin-endoperoxide synthase 1)
- TP53 (tumor protein p53)

Set: Hemorrhagic Cystitis
